Organism: Homo sapiens
Source: ChIP-Atlas target genes
Method: ChIP-seq peaks within 1 kb of the transcription start site, averaged over public experiments; at most 1,000 genes are listed

Genes ranked by mean peak score (1000):
ZNF629 ELL ARF1 HIPK1 POLR2J3 RBM17 TLE4 SNX27 TRAPPC8 RRP7A DACH1 NBPF1 LOC100289561 ZNF746 PCDH9 PITX1 RBM26 KIF1B SPPL3 NUFIP2 ARHGAP17 WBP11 C12orf60 TRIM33 STXBP3
NUP205 LRIG1 DYNLL2 BLTP3A NBPF15 MEF2A POM121C GRWD1 ANP32E AHCYL1 TBC1D10B PCSK6 CNIH4 OPN3 CHML AKIRIN1 SRPK1 MLLT1 KHSRP CRKL ASXL3 PPP1R12C GOT2 GNAT2 AMPD2
NACA THOC3 MACIR PKN3 KMT5C MAGI3 BRAF DCAF8 BTBD1 ZNF24 MKRN1 LGR6 MIB1 AGO1 TBC1D23 UBE3C TLE1 SUZ12 RNF217 DTNA COLGALT1 CLSTN1 RPL22 WDR77 ATP5PB
ZNF791 ZNF490 UBE2H NDUFA11 SMURF2 ZCWPW1 MEPCE NFIA CHUK ATP2B1 WDR47 IP6K1 B4GALT6 HINT1 TKT RAVER2 USP6NL ZFYVE9 CELF1 RAB5A MCU EFHB FDX1 SLC25A3 LSM11
OBI1 C15orf40 PAXBP1 SET DGCR2 FOXC1 RBAK-RBAKDN RBAK FOXJ3 ARID1B ZNF592 ELOVL2 CDC42EP1 GGPS1 ARID4B TCERG1 SLBP SIK3 KHDRBS1 SNX9 RHOT1 MAPK14 TAMM41 PTPN9 ACSL3
UNC119B PAPOLG TMEM184B POM121 MYH10 LMAN1 CSNK1A1 PDXP CHSY1 MAML1 ANKLE2 TTLL12 TRMU MON2 DENND5B AGO2 MOV10 ATP5PO TMEM214 REXO1 RBM33 CLK3 PIAS4 DNAJC11 SMAD5
ZNF652 USP36 RPS19 HIKESHI VPS13D KIF23 LARP1 ATP8B2 ATL2 PSMA5 LRIG2 TMEM115 IFRD2 CDKN2C WDR26 TIGD6 HMGXB3 FBXO22 CLK4 TSFM MYLIP EIF5A ADRM1 WRNIP1 NDUFAB1
CERS2 SPAG9 KDM2A GRAMD1A RPP30 YBX3 CYC1 URB2 TAF5L QSER1 XBP1 TAF4B KANSL1 TATDN2 REV3L EPC1 TNPO1 RNF114 GGA1 DPF2 ACVR1B SCARF2 HSF2 SLC30A5 NAA60
GIGYF1 CPSF6 SUMO2 MTURN ZNF346 POLR2J KRAS UBE2J2 RBBP6 MOB1B KCTD6 CAB39 KLHL11 GSPT1 ZNF511 VPS4A TUBGCP2 PSMA1 MARCHF7 RBFOX2 ACVR2B SLC25A28 DBT MRS2 SCAF1
GRB2 GLCE ARHGEF12 WDR3 INKA2 GDAP2 FBXO11 DDX20 RAP1A NBPF3 MACROH2A2 SFSWAP SEPTIN8 PRKAA2 DST CHPF2 SNX2 MAPKAPK5 GNAI3 EID2B ARL17B ARL17A KIAA1191 PTPRU RNF138
FNBP1 SRF SLITRK5 DR1 RPTOR PRPF19 CHCHD10 CEP170 USP10 POC1A FURIN CAPRIN1 HERPUD1 CSNK1G2 SRM PRMT6 HNRNPU CNOT6L ZNF143 TLK2 RAB21 PPARGC1B NFAT5 TMEM217 TBC1D22B
ADPGK RPRD1A NOL9 CUL1 COX8A ZNF764 RC3H2 GRPEL2 USP24 CNOT1 VRK1 DCLRE1B CSNK2A2 AP4B1 RASAL2 PKM PHYKPL INTS1 BCAR1 N4BP1 HERC4 HDGFL2 ABCF3 GNA11 TRIM11
SERBP1 SENP5 ADCY3 DGKZ CCDC6 SYDE2 QRICH1 MIER3 ARL8A BNIP1 VKORC1L1 EIF4A2 UQCRC1 MOXD1 CDKN1B ZNF14 PDZD8 ATP5MC3 PPP6R1 MAP3K4 GHITM WIZ SERINC4 RCN2 HYPK
ATXN10 SSRP1 SETD5 HSBP1 GADD45A DBNL CRTC3 ZMYND11 UHMK1 TAF3 RPS28 NDUFA7 SNX13 RNF145 POLR2J2 MNAT1 C5orf15 TCF20 MKLN1 MARK2 GNA13 SELENOS PCNX2 INPPL1 CRY2
RTN4 FAM219B PEX6 PPM1E EIF4G1 SEPHS2 S100A10 COX14 ZNF747 TMEM245 SARS1 RPS7 PDAP1 HMCES GPI CCNA2 CANX BUD31 EIF3B CIT EDC4 UBE2C KLHL21 PIGS KPNA2
DHX16 YTHDF1 KPNA6 ROCK2 DIP2B EXT2 AKAP1 SLC26A11 SGSH EPN2 UBN2 LINC02210-CRHR1 LIN9 HYCC1 ALDOA WDR45B MYCBP2 CALCOCO2 PSME4 DRAM2 CEPT1 ACYP2 UBE2V1 SPTLC2 RICTOR
JPT1 INTS3 ATP13A3 ABHD17A SNX25 NT5C2 TTC7B GAA ATG2A PAQR8 SLAIN1 HIPK3 ASXL2 ABRAXAS2 ABRACL ZNF282 GNAQ PRR14 MTMR3 ERO1A DYNC1I2 VARS1 SCAI KDELR1 GALNT2
C19orf53 PRMT2IP BPTF ATP11B VPS33B RBL2 PHC3 PEX19 ATP1A1 ZDHHC7 RAP1B KIF22 KDM3B ACTR8 ST7L CAPZA1 MINDY2 GPSM2 CNKSR3 ZNF391 NBPF12 G3BP1 ZNF862 EID2 TALDO1
SRP14 SMO CTTNBP2NL BHLHE40 ZNF264 NPTN EIF3CL EIF3C EIF4A1 CTNNAL1 ATP2A2 USP33 SEC61A1 MCL1 HECTD2 OSBPL8 IER5 ICMT GRSF1 CRK RASSF1 MOB4 DMWD CCNY C21orf91
TRPC1 TJP1 SRSF2 RBM5 PDIK1L P3H3 P3H1 EPS15L1 YWHAH PSMD12 PDCD5 TMEM259 SYMPK SPC24 SNUPN TRRAP SNAPC4 RARS1 RAB1B PAIP1 IVNS1ABP ARHGEF18 ABL2 SREBF2 SNX17
MAPK3 EIF2B4 CSDE1 SURF4 MPI ERCC3 DGCR8 ARPC2 ABHD17B SRCAP PHGDH PARD6B LOC730183 HASPIN MAP2K2 TCOF1 RRP36 MED26 CDT1 BRPF1 RHOC PAM16 PABPN1 MRTFB FOXK1
ZNF697 SSBP2 RGPD8 RGPD6 RGPD5 KMT2A FOXD1 CCZ1 ANKRD52 ADAM10 STRIP1 POLQ MRPL42 RPLP1 PHKG2 MRPL40 HMG20B HIRA EMSY CDIPT TMEM170A KMT2B HNRNPA0 GABPB1 ZSCAN30
UPF1 MTA1 MOGS ZNF736 OAZ1 FAM169A EVI5 ARIH1 UACA SEC11A NR2F6 CDV3 ATN1 PEBP1 MEGF8 LRPPRC H1-10 ZNF317 TLE3 RTCA MSTO1 CEP295 AGBL3 SSH1 RNPEP
NFATC3 TMED3 PEX26 KCTD12 SIAH2 PIAS1 NEK6 ERRFI1 EDEM1 STX16 SRP9 GPC6 ATXN2 UCK1 SLC37A3 NVL MRPS31 FOXK2 FAM120A CERS5 ALG14 SPATA9 RHOBTB3 PPP1R8 FZD5
UNC79 REEP5 RBM22 MRPS35 CPD BTBD7 RPN1 LMNB2 LAMTOR4 USP19 SLMAP SENP8 PURB PSMB4 PRDX1 MYO9A TCFL5 TBL1XR1 GPR63 E4F1 SLC25A19 BUB3 TM9SF3 SSR3 IPO7
BRD3 CREBZF CLINT1 UNC5B TRIM46 TGDS TBC1D4 SLC25A36 PRKCI POLR1E PCM1 KRTCAP2 ELOB RTL10 RPRD2 RNASET2 GNB1L UBR3 TMEM248 TET1 MAP2K3 GOLGA7 FAM193B SIRAL2 CMTR1
CDC14B UBP1 TSNAXIP1 RANBP10 PTPN12 KLC2 GRK3 CSK STX12 SMC3 RUFY1 MAN2A1 SLC33A1 PHF23 H2AX CSF1 ACLY SH3GLB1 RPL10A REST REPIN1 RASL10B RAB32 PPP3R1 IST1
PIH1D2 PDXDC1 PDIA4 NKAPD1 HOXA13 GREB1L BCAS2 ZDHHC5 TRAP1 NDUFV1 ZNF598 TBXAS1 SESN2 NME3 MRPS34 MORF4L1 HIPK2 EME2 DSP ZNF430 ZNF12 SLC39A6 RC3H1 LETM1 ATP5F1B
ABCC1 ZNF263 ZDHHC16 SALL1 RUVBL1 PWWP2A IDH3A GRK2 FAM8A1 EXOSC1 DNAJC13 DIABLO ZBTB44 TTYH3 RNF111 PUF60 NUP50 GOLGB1 DOCK11 DMXL2 WDFY1 MGRN1 ERBIN EIF3G SDHA
POLR2C PCNP GTPBP1 FSD1L CCDC127 CAMKK2 TRAF2 NUDC NEIL1 FBXO34 UPF2 SRRT RNF169 RNF126 PRRC1 NAA40 EML5 BLTP3B TAOK3 SBNO1 FBXW11 EPB41L2 CNNM3 ZCCHC8 TTC28
SIN3B PPIL4 MIA3 TSPAN4 TM2D3 RUNDC1 RAB11A PTGES3L-AARSD1 PTBP1 PSKH1 PRKAR1A POLR2L CDC6 SLC25A39 SFXN1 PICALM LRFN1 KDM1A IRF2BP2 FNBP4 ABHD3 SAP30L PRKAB2 LMBR1 FMN2
COMT CHD1L CUL5 TBX1 RPL18A MIEF1 DYRK1A RNF103 ITM2B HEATR5A DBF4B AP1G1 UTP23 TTBK2 MOSPD1 HNRNPR FANCA PFDN4 PAPOLA DDX41 TFAM PCGF6 DSC2 CCZ1B ZC3HAV1
TRAF3 NKRF COX19 CBL WBP2 PYURF PKNOX1 PIGY NKX2-5 LRRC8B KCTD13 HERC3 ARHGAP35 ACSL4 ZW10 ZNF839 TNKS2 SAFB2 SAFB RAB5B LRRC37B KLHL20 ILRUN FRS2 FAM199X
ATP6V0E1 SLC44A1 RPS10-NUDT3 RPS10 RFC5 PSMD3 PPARG NID1 MTG1 MAPKAPK2 LAMTOR5 DDX5 CADPS2 SLC30A1 SEC63 PTGFRN PRKACB PPP6R3 PPIG MFSD8 METTL6 EAF1 DTNB BTG3 AZIN1
AOPEP ANAPC7 ABHD18 SOCS7 SEC16A SDF4 PPP4R1 JPT2 GTF3C4 DDX31 C9orf163 B3GALT6 ZDHHC8 VPS33A SNX29 MAP4 EXD2 ZNF786 PIP5K1A UBXN4 UAP1 TNPO2 RPAP2 NEMP1 MBD2
GLMN DYRK2 DSC3 DHX15 DEK DDI2 CITED2 B3GNT2 ARCN1 SMIM12 PRPF38B PPP1R14B RMP64 LATS1 GLS GID4 CALR ATPAF2 ATIC ASB6 ZNF484 SOX21 OTUB1 NDUFS3 KBTBD4
ZNF777 ROCK1 RNF14 PRKAR2B KMT2C CEP152 ALAS1 SLC35D1 RANBP9 NOB1 MZT2B LTA4H GMEB1 EIF4G3 CCNB1 CCDC71 CADM1 SUFU SLC1A5 PUS1 PPP1CC POLB PDF GDPD1 ENSA
AXIN1 ZNF398 TBC1D9B SAMM50 PLXNB2 MAD1L1 KIF2A GOSR1 FKBP1A EPB41 CLN5 ATP6V0C ARHGAP26 APLP2 SENP6 PPP3CB PLEKHA5 TRAPPC6A RMDN3 RCN1 PTGES3 NAA38 LRCH3 IDE FKBP5
DDX46 CHD3 CACUL1 BLOC1S3 ALG9 ZNF654 TANC2 RALGPS2 BLTP2 IWS1 INO80D HABP4 FEM1A CUL3 CGGBP1 AMMECR1 ADO XPA PLEKHO1 NLRX1 LEMD3 FBRSL1 C2orf69 ARMC8 API5
ZNF440 SIKE1 RECK PXK PRRC2A LRP5 ATP1B3 AEBP2 TBL2 RNF130 MTR SANBR FAM120AOS CYB5R3 CBLL1 BRK1 APH1A TOMM7 SEC22B PPP5D1P KIAA1549 ETF1 CC2D1B CALM3 AMOTL1

Factor: JADE3 (jade family PHD finger 3)
